Organism: Mus musculus
Source: miEAA, miRTarBase mature

microRNAs (3):
- mmu-miR-155-5p
- mmu-miR-5101
- mmu-miR-694

microRNA set: Cldn1
